Relations of Homo sapiens TGIF2LY in MSigDB transcription factor motif sets, through Pathway Commons

TGIF2LY has its expression controlled by ATF3.